# TG(20:0/22:4(7Z,10Z,13Z,16Z)/22:2(13Z,16Z))

Organism: Homo sapiens
Source: Harmonizome dataset HMDB Metabolites of Enzymes
Set type: metabolite
Association: protein-metabolite associations by manual literature curation
Measurement: association by literature curation

Genes (34):
APOA1, APOA4, APOA5, APOB, APOC3, APOE, CD36, CEL, CES1, CETP, CPT1A, CPT1B, CPT2, DGAT1, DGAT2, LIPA, LIPC, LIPE, LIPF, LIPG, LPL, MGLL, MOGAT1, MOGAT2, MOGAT3,
MTTP, P4HB, PLB1, PNLIP, PNLIPRP1, PNLIPRP2, PNPLA3, PNPLA4, SLC27A1

Link: http://www.hmdb.ca/metabolites/HMDB46039
